Anaplastic thyroid carcinoma
Homo sapiens, Enrichr library DisGeNET

Set type: genes associated with a disease
Resource: https://www.disgenet.org

Genes (175):
ABCB1, ABCG2, AKT1, ALDH1A1, ALK, ANG, ANXA1, APC, ATG7, AURKB, BCKDHB, BCL2, BRAF, CASP3, CAV1, CBX7, CCDC6, CCDC80, CCL2, CCNA1, CCND1, CD44, CDK15, CDK16, CDK2,
CDKN1A, CDKN2A, CILK1, CLDN7, CNR2, CPAP, CSF2, CTNNB1, CTSB, CXCL12, CXCL8, CXCR4, CYP19A1, DNER, DPP4, EGFR, EIF1AX, EPCAM, EPHB2, ERBB2, EZH2, F11R, F9, FBLIM1, FOXA1,
FOXD3, FOXM1, FOXO3, FSD1, FSD1L, GADD45G, GDF15, GLI1, GOPC, GOT2, HBB, HGF, HK2, HMGA1, HMGA1P7, HSPB1, HSPB2, HSPB3, IDO1, IGF1R, IL10, IL4, IL4R, INSL3, IQGAP1,
ITCH, KATNB1, KDR, KIT, KLF4, KRT20, L1CAM, LAMC2, LCN2, LDHA, LGALS3, LIMK1, LOX, MADD, MAP2K7, MAP3K14, MAPK1, MDM4, MET, MIR126, MIR146A, MIR17HG, MIR191, MIR20A, MIR21,
MIR25, MIR30A, MIR30D, MIR375, MMP1, MMP7, MRTFA, MSH2, MT1A, MUC1, MYC, NBN, NCOA4, NLRP2, NME1, NOTCH1, NTRK1, PAEP, PATZ1, PAX8, PBK, PCLAF, PDGFRB, PIK3CA, PIK3CB,
PIK3CD, PIK3CG, PITX2, PJA2, PKM, PLK1, PPARG, PRKACG, PROX1, PTCH1, PTEN, PTHLH, RAP1GAP, RAP2A, RASAL1, RASSF1, RET, RXFP1, RXFP2, S100A4, S100A8, SCD, SHH, SLC5A5, SNORA73A,
SOCS3, SOCS5, SOD2, SOX2, SRC, STAT3, TAF1, TAS2R38, TBC1D9, TCEAL4, TERT, TG, TLK1, TMEM184C, TNF, TP53, TPCN1, TPO, TRAF3IP2, TSHR, TSTD1, TWIST1, UBE2C, VEGFA, WDR1
